Heparin-induced thrombocytopenia
Homo sapiens, DisGeNET, all sources

UMLS: C0272285
Class: Disease or Syndrome

Score 0.1 to 0.3 (2):
- FCGR2A (Fc gamma receptor IIa)
- PF4 (platelet factor 4)

Score below 0.1, mostly text-mined (42):
F3, F2, F5, IL10, MSR1, PTPRJ, SELP, SRA1, APBB3, ACLY, ALB, ANXA5, BDNF, DAO, F10, FCGR1A, FCGR1BP, FCGR3A, FN1, HLA-DRA, HLA-DRB3, HNMT, IGHG3, IL10RA, ITGB3,
KIR2DS5, MMP2, NF2, PLA2G1B, PLA2G2A, PLAT, PROC, SLC16A1, TGFB1, YES1, PLA2G6, GPR65, PADI4, MCAT, GP6, MCPH1, UBASH3B
